Organism: Homo sapiens
Source: ChEA3 tissue library, upper GI
Content: genes co-expressed with the factor in samples of this tissue

Co-expressed genes (300):
RP11-478C6.2, GCNT1P3, RP3-422G23.4, PRDX2P1, DUTP3, OR14C36, RHOT1P3, SIRPD, AC006994.3, ZNF648, RTN3P1, SLC1A2, CTD-3105H18.4, PCDHA3, RPSAP26, HSPA8P18, RP11-420J11.1, SFTPD, AC104076.2, CARTPT, MSH4, SLC25A31, RP11-109L13.1, RPL7AP10, RP11-569A2.2,
RHBG, GCNT2, AC133965.1, GNRH1, DRGX, KRT18P17, PCSK2, OR7E101P, OR8B5P, FAHD2B, ZDHHC23, IFIT1B, RP5-988G15.1, RPL21P2, OGFOD1P1, CNBD2, PHC1, RP11-474G23.1, CCNF, PRR22, METTL26, RP11-235E17.2, CTC-512J14.5, SLC9C2, NOS1,
RP11-26H16.1, SH3GL1P3, ZNF454, SLC18A2, RP11-346D6.4, CTD-2568A17.1, ATG5, RP1-281H8.3, INO80B-WBP1, PI4K2B, TRMT61B, C8orf89, RPL8P2, HMGN2P17, HOXD4, RP11-771F20.1, CCNG1, NDUFA10, PENK, ERG28, RP11-211A18.2, OSTN, SIGLEC16, ICAM4, ENDOD1,
ATP6V1G1P7, UBTD2, RPSAP15, ERICH1, UBE2QL1, RPL10A, G6PC2, RHOU, TIGD2, TSGA13, TLR10, RP11-163E9.1, ACAP2, NANS, AC009413.2, HSD17B4, RP11-364L4.1, RP11-118F2.2, CLDND1, EBP, NAXD, RP11-524O24.2, SMG9, SPDYE8, NPM1P37,
ZNF514, CA8, MEGF11, CAMKV, HS2ST1, SIRAL1, ATP6V1C2, RP11-1023L17.2, UGT8, TEX264, IRGM, ETV1, AC104451.2, PRPF3, RPL21P135, GPR68, RP4-803A2.1, UNC13A, SYT3, RP11-744K17.8, MRPL16, BRD10, AC005086.3, TBX3, SVIP,
SREK1, GAL, CAPRIN2, EPOP, STYXL1, ZBTB21, FGF1, CACNA1F, AC012314.1, AC012314.2, AC012314.3, AC012314.4, AC012314.5, AC012314.6, KRTCAP3, KLHL18, DNAJB7, AC016894.1, RPS26P3, SYNJ1, ARPIN, COQ8A, SLC25A36, GPER1, ZCWPW1,
APOC2, NCR1, CCNT2, UQCRH, HIGD1AP17, HSPB1P2, ING2, GLT8D1, MST1L, LRRC4C, ZNF275, HDHD2, CXADR, SLC27A5, RP11-231P20.6, ZNF155, THOC1, RP11-574M7.1, SNRNP48, SNRPF, CGB1, VASH1, OR7E38P, PEX2, FRMD3,
CRABP1, CORO2A, RRN3, C1orf216, ASL, RPS6, NANOGNB, RP11-157F20.1, ZFAND1, HIVEP3, PNPT1P1, RPL29P3, RP11-734E19.1, POLE4, CITED1, LRRC56, HNRNPH2, ASIC4, MAGI1, HIKESHI, SLAIN2, CCDC126, RGS11, RAB11B, H3-5,
PTPRR, SNTG2, RPL26, TRIM66, C1GALT1, RPS6P16, HNRNPH3, ENC1, MASTL, C12orf43, ACOT9, FMC1, CTD-2206N4.4, CYP2C9, POU2AF3, SSX1, CLCN5, AFM, RNF135, STRC, MBD4, CYB5R1, ZNF90, NPY, TSHR,
RPSAP61, KRR1, RP11-203F10.6, RP11-420A21.1, AC098824.6, NLGN3, SYCP3, GLYAT, BSN, RAB26, PTGR3, DEPDC4, NLRP11, RPL21P8, RP11-849F2.7, ANGPTL3, HPCAL4, CTBP2, PFN1P6, SMCO4, HNRNPA1P10, ELOVL7, TLK1, TIAL1, SERINC5,
RPS3AP5, PAK1, RNF149, HS6ST3, LUZP4P1, ZNF773, SMPD3, DCXR, TMEM161B, OXSR1, ZNF321P, RTL5, NDRG4, PTPN12, BOLL, HIC2, SLC68A2P, PHYKPL, GPLD1, RALGPS2, PCDHB15, AP006285.1, AP006285.2, STAMBP, CMTR1,
RP11-460N11.2, NUP62, LRCH1, RPLP1P6, RPL13AP3, APOL4, ABCC2, CABYR, PCDH11X, RP11-382N13.1, ZNF615, RP11-449H3.1, P3H4, TENT5A, SLC22A16, MED6, TAL2, AGAP6, WDR12, COQ7, TMEM198, IFT27, JPH4, RP11-483K5.2, ZC3H6

Transcription factor: ZNF138 (zinc finger protein 138)
